Organism: Saccharomyces cerevisiae S288C
Source: Saccharomyces Genome Database phenotype annotations

Genes whose perturbation gives this phenotype (3):
- ATP1 (F1F0 ATP synthase subunit alpha): null, classical genetics, spermidine increases lifespan in null cells PMID:40208436
- COX6 (cytochrome c oxidase subunit VI): null, classical genetics, spermidine increases lifespan in null cells PMID:40208436
- NDI1 (NADH-ubiquinone reductase (H(+)-translocating) NDI1): null, classical genetics, spermidine increases lifespan in null cells PMID:40208436

Phenotype: chronological lifespan: increased (spermidine)
Parent terms: is a chronological lifespan: increased
